Organism: Homo sapiens
Source: DSigDB
Evidence: PubChem bioassay activity

Targets (6):
- TRHR (thyrotropin releasing hormone receptor)
- CHRM4 (cholinergic receptor muscarinic 4)
- PLCG1 (phospholipase C gamma 1)
- CHRM1 (cholinergic receptor muscarinic 1)
- CHRM5 (cholinergic receptor muscarinic 5)
- MRGPRX1 (MAS related GPR family member X1)

Compound: carbachol
